Compound: dantrolene
Species: Homo sapiens
Database: DSigDB
Evidence: ChEMBL activity

Targets (6):
- CYP1A2 (cytochrome P450 family 1 subfamily A member 2)
- CYP2C19 (cytochrome P450 family 2 subfamily C member 19)
- CYP2C9 (cytochrome P450 family 2 subfamily C member 9)
- CYP2D6 (cytochrome P450 family 2 subfamily D member 6 (gene/pseudogene))
- CYP3A4 (cytochrome P450 family 3 subfamily A member 4)
- MAPT (microtubule associated protein tau): Potency 10000.0 nM; Potency 14125.4 nM
